# phospholipase A2 activator activity

Organism: Xenopus laevis
Source: Gene Ontology annotations
Aspect: molecular function
Evidence codes: IEA electronic annotation; ISS sequence or structural similarity

Binds to and increases the activity of the enzyme phospholipase A2.

Genes annotated directly (2):
- plaa.L (phospholipase A2-activating protein L homeolog): enables, IEA
- plaa.S (phospholipase A2-activating protein S homeolog): enables, ISS; IEA

Identifier: GO:0016005
Parent terms: is a phospholipase activator activity
